microRNA set: NONHSAG021912
Species: Homo sapiens
Database: miEAA, NPInter mature

microRNAs (17):
hsa-miR-500b-5p, hsa-miR-758-3p, hsa-miR-138-2-3p, hsa-miR-346, hsa-miR-296-3p, hsa-miR-760, hsa-miR-211-3p, hsa-miR-431-5p, hsa-miR-204-3p, hsa-miR-362-5p, hsa-miR-135b-5p, hsa-miR-1224-3p, hsa-miR-370-3p, hsa-miR-497-3p, hsa-miR-6504-3p, hsa-miR-613, hsa-miR-129-5p
